# Skin Diseases, Genetic

Organism: Homo sapiens
Source: DisGeNET, all sources
Class: Disease or Syndrome

Score 0.1 to 0.3 (1):
- FYN (FYN proto-oncogene, Src family tyrosine kinase)

Score below 0.1, mostly text-mined (55):
COL7A1 ECM1 KRT10 FLCN SASH1 ATP2A2 KRT1 IKBKG USB1 ADA ADAR DSP KRT5 KRT9 KRT14 PKP1 EBP MBTPS2 POMP SLC29A3 TRPV3 BRAF CDSN CTSC COL17A1
DSG1 EDA ERCC2 GJA1 GJB2 GJB3 IGFBP3 ITGA6 ITGB4 KRT16 PTCH1 TGM1 FZD6 CRLF1 SNAP29 HAND2 ABCB6 GJB6 SPINK5 FOXP3 FERMT1 SLURP1 UBL5 CHST8 SUV39H2
HSDL1 GJB4 TMC8 FLG2 GTF2H5

UMLS: C0037277
